# Lung - Mitotic cells (Lung) (cell type enriched in tissue)

Organism: Homo sapiens
Source: Human Protein Atlas

Genes (142):
RAD51 NCAPH KIF20A MYBL2 SKA1 UBE2C MTFR2 GINS2 ARHGAP11A SGO1 ASPM BRCA2 CCNE1 CDCA5 CDCA2 HMMR E2F8 BUB1B NCAPG2 CKAP2 SPAG5 E2F1 CENPA BLM KIF4A
RACGAP1 OIP5 CENPU HELLS FANCA ORC1 PLK4 MELK FANCD2 MCM4 CEP55 ESPL1 E2F2 DTL PCLAF KIFC1 DLGAP5 CLSPN ERCC6L PARPBP CCNF CHEK1 CKAP2L EXO1 CENPH
ASF1B NUF2 BRIP1 APOBEC3B KIF14 DEPDC1 CENPK RMI2 WDR62 CENPE NCAPG NEIL3 FBXO43 NUSAP1 POC1A BIRC5 ESCO2 KIF18B IDH2 CIP2A SAPCD2 TCF19 FANCI PTTG1 MCM10
KIF15 TK1 DEPDC1B EME1 MAD2L1 NEK2 TOP2A ANLN XRCC2 HROB FOXM1 UHRF1 PBK SHCBP1 CDC20 RRM2 MKI67 CDCA3 CDCA8 STIL POLQ KIF2C E2F7 GINS1 ARHGAP11B
TEDC2 CCNB2 PIMREG TTK TYMS UBE2T PKMYT1 GINS4 TROAP PRC1 SKA3 CDC25A FAM111B CDC6 KIF23 RAD51AP1 AURKA PRR11 PLK1 SPC24 KIF11 BUB1 KNL1 CENPM CENPF
CCNB1 ZWINT CDK1 IQGAP3 CENPI TPX2 CDC45 GTSE1 CDT1 AURKB CDKN3 WDHD1 NDC80 HJURP ORC6 RAD54L CDC25C
